microRNA set: regulation of p38MAPK cascade (GO:1900744)
Species: Homo sapiens
Database: miEAA, GO Annotations indirect mature

microRNAs (186):
hsa-let-7b-5p, hsa-miR-103a-3p, hsa-miR-107, hsa-miR-10a-5p, hsa-miR-10b-3p, hsa-miR-1199-5p, hsa-miR-1227-5p, hsa-miR-1228-3p, hsa-miR-1229-5p, hsa-miR-125b-5p, hsa-miR-1266-3p, hsa-miR-1277-5p, hsa-miR-1279, hsa-miR-128-1-5p, hsa-miR-128-2-5p, hsa-miR-1290, hsa-miR-1293, hsa-miR-1307-3p, hsa-miR-136-5p, hsa-miR-141-3p, hsa-miR-146b-3p, hsa-miR-152-5p, hsa-miR-1539, hsa-miR-15a-5p, hsa-miR-16-5p,
hsa-miR-17-5p, hsa-miR-18a-3p, hsa-miR-18a-5p, hsa-miR-190a-5p, hsa-miR-195-5p, hsa-miR-197-5p, hsa-miR-1976, hsa-miR-19a-3p, hsa-miR-200b-3p, hsa-miR-21-5p, hsa-miR-22-3p, hsa-miR-224-5p, hsa-miR-2277-5p, hsa-miR-28-3p, hsa-miR-29a-3p, hsa-miR-29b-3p, hsa-miR-29c-3p, hsa-miR-302a-3p, hsa-miR-302b-3p, hsa-miR-302b-5p, hsa-miR-302c-3p, hsa-miR-302d-3p, hsa-miR-302d-5p, hsa-miR-302e, hsa-miR-3074-3p,
hsa-miR-3127-5p, hsa-miR-3132, hsa-miR-3144-5p, hsa-miR-3161, hsa-miR-3167, hsa-miR-3175, hsa-miR-3180-5p, hsa-miR-3191-3p, hsa-miR-3194-3p, hsa-miR-3195, hsa-miR-32-5p, hsa-miR-326, hsa-miR-330-5p, hsa-miR-331-3p, hsa-miR-335-5p, hsa-miR-338-3p, hsa-miR-34a-3p, hsa-miR-34a-5p, hsa-miR-34c-3p, hsa-miR-363-5p, hsa-miR-3679-3p, hsa-miR-3692-3p, hsa-miR-372-3p, hsa-miR-373-3p, hsa-miR-375-3p,
hsa-miR-3907, hsa-miR-3942-5p, hsa-miR-3944-5p, hsa-miR-4257, hsa-miR-4260, hsa-miR-4269, hsa-miR-4303, hsa-miR-4305, hsa-miR-4323, hsa-miR-4422, hsa-miR-4444, hsa-miR-4446-5p, hsa-miR-4468, hsa-miR-4479, hsa-miR-4483, hsa-miR-4495, hsa-miR-450a-2-3p, hsa-miR-4514, hsa-miR-4517, hsa-miR-4524b-3p, hsa-miR-4529-5p, hsa-miR-4645-3p, hsa-miR-4651, hsa-miR-4652-3p, hsa-miR-4652-5p,
hsa-miR-4667-5p, hsa-miR-4677-3p, hsa-miR-4679, hsa-miR-4692, hsa-miR-4700-5p, hsa-miR-4703-5p, hsa-miR-4706, hsa-miR-4742-5p, hsa-miR-4743-3p, hsa-miR-4749-5p, hsa-miR-483-3p, hsa-miR-484, hsa-miR-488-5p, hsa-miR-495-3p, hsa-miR-5004-3p, hsa-miR-5089-5p, hsa-miR-510-5p, hsa-miR-515-5p, hsa-miR-519a-3p, hsa-miR-519b-3p, hsa-miR-519c-3p, hsa-miR-519e-5p, hsa-miR-520a-3p, hsa-miR-520a-5p, hsa-miR-520b-3p,
hsa-miR-520c-3p, hsa-miR-520d-3p, hsa-miR-520e-3p, hsa-miR-525-5p, hsa-miR-552-5p, hsa-miR-5572, hsa-miR-5583-3p, hsa-miR-5688, hsa-miR-5691, hsa-miR-5692a, hsa-miR-5692b, hsa-miR-5692c, hsa-miR-5699-5p, hsa-miR-5702, hsa-miR-599, hsa-miR-608, hsa-miR-614, hsa-miR-6165, hsa-miR-619-5p, hsa-miR-637, hsa-miR-6506-5p, hsa-miR-6715b-5p, hsa-miR-6732-5p, hsa-miR-6745, hsa-miR-6748-5p,
hsa-miR-6750-3p, hsa-miR-6751-3p, hsa-miR-6752-5p, hsa-miR-6756-5p, hsa-miR-6762-5p, hsa-miR-6766-5p, hsa-miR-6769a-5p, hsa-miR-6769b-5p, hsa-miR-6776-3p, hsa-miR-6777-5p, hsa-miR-6782-3p, hsa-miR-6793-3p, hsa-miR-6805-3p, hsa-miR-6807-5p, hsa-miR-6810-5p, hsa-miR-6835-3p, hsa-miR-6840-3p, hsa-miR-6842-5p, hsa-miR-6845-5p, hsa-miR-6847-5p, hsa-miR-6875-3p, hsa-miR-6884-3p, hsa-miR-6889-5p, hsa-miR-7-1-3p, hsa-miR-7-2-3p,
hsa-miR-7110-5p, hsa-miR-7112-3p, hsa-miR-7155-5p, hsa-miR-7156-3p, hsa-miR-8065, hsa-miR-8089, hsa-miR-876-5p, hsa-miR-877-5p, hsa-miR-92a-3p, hsa-miR-92b-3p, hsa-miR-95-5p
